Organism: Candida albicans SC5314
Source: Candida Genome Database phenotype annotations

Genes whose perturbation gives this phenotype (5):
- CWR1: reduction of function, homozygous diploid, classical genetics, ltruncation mutant localizes normally to punctate patches at the PM PMID:39611854
- HHF1 (histone): null, homozygous diploid, classical genetics, histone H2B localizes normally in the mutant PMID:38000336
- HHT21 (Hht21p): null, homozygous diploid, classical genetics, histone H2B localizes normally in the mutant PMID:38000336
- PMT6 (dolichyl-phosphate-mannose-protein mannosyltransferase): null, homozygous diploid, classical genetics
- YAK1 (serine/threonine protein kinase): null, homozygous diploid, classical genetics PMID:38015416

Phenotype: protein/peptide distribution: normal
The location(s) where the specified protein is found within the cell.
